Organism: Homo sapiens
Source: ChEA3 tissue library, liver
Content: genes co-expressed with the factor in samples of this tissue

Co-expressed genes (300):
GPN1, RP11-27I1.4, RIOX1, AC073135.8, CICP6, LA16C-306E5.2, WASHC2EP, C1QTNF9B, CENPBD1P, RP11-55J15.2, GLUD1P3, SMURF2P1, RP11-23J9.7, RP11-23J9.6, RP4-614O4.11, PARG, RAB40A, STRIP1, SLC30A5, WASHC2FP, PTCHD3P1, MIPEPP3, BMS1P3, BEND3P1, FBP2,
RP11-307N16.6, PPP1R2, PFN1P6, VPS11, SPNS1, RNF2P1, RP11-369J21.13, RP11-435F17.3, RP11-885B4.2, FAM238B, RP11-236F9.2, RPL23AP51, ADAD2, AC213203.1, RP3-465N24.5, RPL13AP25, PRIM2, EXO5, DUXAP8, AC018804.6, CTD-2666L21.1, OVCA2, MICE, FAM238A, ST13P5,
H3-7, PCBP2, SVIL2P, TSSK1B, ULK4P2, MBLAC1, NUS1P2, ZNRF2P2, SCGB1A1, ST3GAL1P1, MYLK4, FAM91A3P, GLUD1P6, RPL13AP7, GAPDHS, PCBP2P1, RP11-382B18.5, RPS4XP16, IFT70B, RP11-723O4.3, RPL13P6, AC092835.2, XX-FW81066F1.2, LIAT1, GCSHP3,
RP11-77K12.5, CCDC179, AC243587.1, HMGN2P5, DEFB109D, RAB3A, CHRNB2, FAM25A, HSFY2, BMS1P21, PDZK1P1, IDI2, AC005779.2, AC010642.2, AC007228.8, RP11-403I13.9, RP11-100G15.12, HCG22, ZNF705EP, CTD-2547E10.6, RP11-475I24.9, RP11-456N14.6, CATSPERZ, H3P4, HNRNPCP2,
FAM86EP, RP11-407P15.1, SPINK7, ZNF705A, CSNK2A3, PPP1R2P2, RP11-403I13.4, RPSAP41, RP11-343C2.7, OR5BK1P, MUC22, AC093724.2, TAS2R12P, DYNLRB2, RPS21P4, RPL23AP52, RP11-84A14.6, RP11-157L3.6, RP11-128B16.5, RP11-15B24.3, AC000095.12, RP11-727A23.1, OR5BT1P, RP11-43F13.1, AC010547.9,
POLDIP2, VMA12, RP11-392E22.5, RP11-343C2.9, BP-2171C21.2, RP11-508N22.9, RP11-211N8.3, GPR79P, BMS1P22, SPDYE12, RP11-212P7.1, RP5-937E21.8, RP11-342A23.1, CTD-2285G11.1, SCAMP1, CSPG4P10, BMS1P4, RP11-141C7.5, CLCA4, RP11-266K4.1, RP11-505K9.4, ENPP7P4, AC092798.2, RP11-25H11.1, TEX12,
MRPL35P3, RP13-210D15.4, RP11-96L14.7, AC018735.1, ESRRAP2, IFITM4P, NOL12, MED28P7, PGBD4P3, CH17-478G19.2, CLDN34, PFN1P3, CALML3, UBE2L2, TRIM26BP, PSPC1P1, AC007389.1, CTD-2313N18.7, YTHDF3, CTD-2207L17.1, LRRC77P, SLC6A21P, OFD1P6Y, MYOT, CCNQ,
RP11-697N18.3, RP11-1221G12.2, RP11-741G21.1, RP11-346J10.2, GJA9, DFFBP1, RP11-274B21.13, GS1-259H13.13, RP11-1281K21.2, LRRC74BNL, RP11-303G3.6, RPL23AP34, RP11-295H24.3, API5P2, RP11-73B2.6, RP11-551L14.8, AL365273.1, RP11-574E24.3, CLCP1, NUP210P3, RP11-69H7.2, AC144568.4, CFAP99, ZSCAN32, PSMB3P2,
BMS1P7, CCL27, RP11-81A22.5, CENPN, RP1-302G2.5, FADS2B, RP11-74C1.2, RP11-123K3.4, LMAN1L, RP11-50E11.2, PARGP1, HNRNPA1P7, ZBTB45P1, RP11-402G3.3, RP11-605P22.1, HNRNPA1P62, RP11-104G3.2, AC023908.1, OR6M3P, SYNJ2BP-COX16, RP11-10G12.2, RP11-206L10.8, ANTXRLP1, ANKRD7, BMS1,
HMGN2P38, RP11-478C6.2, RP11-848G14.2, RP11-330M2.4, HMGB3P20, ZFP92, FAM25BP, UBXN8, RP5-1065J22.4, RP11-6B6.3, CCPG1, RP11-795F19.5, RP11-496H1.1, BRD3OS, PMM2, HMGN2P27, AP002884.2, ATE1OSP, ERICH2, RP11-145E5.5, ALX3, CTC-312O10.2, RP4-777O23.3, IMPA1P1, C3orf80,
SIGLEC22P, LINC03124, OR6U2P, PFN1P4, RP11-453E17.3, RBBP4P2, NCOR1P1, MATN1, LINC00674, PKD1L3, C5orf67, CTC-250P20.2, ADRB3, TRGV1, AC130709.1, RP11-214K3.25, SUGT1P1, ZP3RP, FAM91A1, ERICH6, SPDYE18, PDE4DIPP4, RPL23AP53, TSTD3P, DEFB109B,
ULK4P1, ENPP7P1, OR2A1, ZNF883, OR5AK2, RP11-134G8.6, LDHAL6B, ABHD16A, RP11-83J16.3, ADAM20P1, RP11-98L12.2, RP11-322E11.6, RPL23AP87, RP11-119D9.4, RP11-58C22.1, HMGN2P28, MT1CP, AC004381.8, RP11-495P10.10, PPP1R2B, ASB15, CSPG4P11, RSU1P3, CCDC192, ZNF512

Transcription factor: ZNF174 (zinc finger protein 174)
